# Stress Fibers

Organism: Rattus norvegicus
Source: miEAA, miRWalk Organs mature

microRNAs (1):
- rno-miR-200c-3p
